Organism: Mus musculus
Source: miEAA, GO Annotations mature

microRNAs (1):
mmu-miR-155-5p

microRNA set: positive regulation of astrocyte differentiation (GO:0048711)
